Organism: Mus musculus
Source: Gene Ontology annotations
Aspect: molecular function
Evidence codes: IDA direct assay; IEA electronic annotation; IPI physical interaction; ISO sequence orthology

Genes annotated directly (2):
- Il3 (interleukin 3): enables, IPI with Il3ra (has input Il3ra) PMID:19109256; IEA; ISO
- Rnf41 (ring finger protein 41): enables, IDA PMID:18495327

GO term: interleukin-3 receptor binding
Binding to an interleukin-3 receptor.
Identifier: GO:0005135
Parent terms: is a cytokine receptor binding; is a growth factor receptor binding
